brush border assembly
Bos taurus, Gene Ontology annotations

The aggregation, arrangement and bonding together of adjacent microvilli through the formation of Ca(2+)-dependent adhesion links between them, forming a brush border.

Identifier: GO:1904970
Synonyms: brush border formation
Parent terms: is a cellular component assembly
Aspect: biological process
Evidence codes: IEA electronic annotation; ISS sequence or structural similarity

Genes annotated directly (3):
- CALML4 (calmodulin like 4): involved in, ISS
- F6QSX2: involved in, IEA
- USH1C (USH1 protein network component harmonin): involved in, IEA; ISS
